arteriosclerosis obliterans
Xenopus laevis, Alliance of Genome Resources disease annotations

Common occlusive arterial disease which is caused by ATHEROSCLEROSIS. It is characterized by lesions in the innermost layer (ARTERIAL INTIMA) of arteries including the AORTA and its branches to the extremities. Risk factors include smoking, HYPERLIPIDEMIA, and HYPERTENSION.

Identifier: DOID:5160
Parent terms: is a arteriosclerosis
Evidence codes: IEA electronic annotation

Associated genes (2):
- thpo.L (thrombopoietin L homeolog): marker via orthology, IEA based on THPO (Hsa)
- thpo.S (thrombopoietin S homeolog): marker via orthology, IEA based on THPO (Hsa)
